Organism: Canis lupus familiaris
Source: Gene Ontology annotations
Aspect: cellular component
Evidence codes: IBA biological aspect of ancestor; IEA electronic annotation

Genes annotated directly (6):
- A0A8I3Q3B3: part of, IBA
- A0A8I3Q4U9: part of, IBA
- LOC607384 (pre-mRNA-splicing regulator WTAP-like): part of, IBA
- METTL3: part of, IBA; IEA
- VIRMA: colocalizes with, IEA | part of, IBA; IEA
- WTAP (WT1 associated protein): part of, IBA; IEA

Genes annotated directly: part of, IEA (7):
CBLL1, METTL14, METTL4, METTL5, RBM15, RBM15B, TRMT112

GO term: RNA N6-methyladenosine methyltransferase complex
A RNA methyltransferase complex that catalyzes the post-transcriptional methylation of adenosine to form N6-methyladenosine (m6A). In budding yeast, the MIS complex consists of Mum2p, Ime4p and Slz1p. In vertebrates, the complex consists of METTL3, METTL14 and associated components WTAP, ZC3H13, VIRMA, CBLL1/HAKAI and in some cases of RBM15 (RBM15 or RBM15B).
Identifier: GO:0036396
Synonyms: Mum2, Ime4, and Slz1 complex; WMM complex
Parent terms: is a methyltransferase complex
